Heterotrimeric G-protein signaling pathway-Gi alpha and Gs alpha mediated pathway
Mus musculus, PANTHER Pathway, Enrichment Map gene sets

Identifier: P00026
Note: members projected from human orthologs

Genes (115):
Adcy1, Adcy2, Adcy3, Adcy4, Adcy5, Adcy6, Adcy7, Adcy8, Adcy9, Adora1, Adora2a, Adora2b, Adora3, Adra1a, Adra1b, Adra1d, Adra2b, Adra2c, Adrb1, Adrb2, Adrb3, Chrm1, Chrm2, Chrm3, Chrm4,
Chrm5, Clta, Cltb, Cltc, Creb1, Creb3, Creb3l1, Creb3l2, Creb3l3, Creb3l4, Crebbp, Drd1, Drd2, Drd4, Drd5, Ep300, Gnai1, Gnai2, Gnai3, Gnal, Gnb1, Gnb2, Gng10, Gng12, Gng2,
Gng3, Gng4, Gng7, Gng8, Gngt1, Gngt2, Gnrhr, Gpr50, Grm1, Grm2, Grm3, Grm4, Grm5, Grm7, Grm8, Gsk3a, Gsk3b, Gys1, Gys2, Hrh1, Hrh2, Hrh3, Hrh4, Htr1a, Htr1b,
Htr1d, Htr1f, Htr2a, Htr2b, Htr2c, Htr4, Htr5a, Htr6, Htr7, Kcnj3, Kcnj5, Kcnj6, Kcnj9, Mtnr1a, Mtnr1b, Oprd1, Oprk1, Oprl1, Oprm1, Phka1, Phka2, Phkb, Phkg1, Phkg2, Prkaca,
Prkacb, Prkar1a, Prkar1b, Prkar2a, Prkar2b, Pygb, Pygl, Pygm, Rap1a, Rap1b, Sstr1, Sstr2, Sstr3, Sstr4, Sstr5
